# developmental and epileptic encephalopathy 12

Organism: Mus musculus
Source: Alliance of Genome Resources disease annotations
Evidence codes: IEA electronic annotation

A developmental and epileptic encephalopathy characterized by onset of refractory seizures in the first year of life with normal to mild developmental delay before onset of seizures but developmental regression and stagnation after seizure onset that has material basis in homozygous or compound heterozygous mutation in the PLCB1 gene on chromosome 20p12.3.

Associated genes (1):
- Plcb1 (phospholipase C, beta 1): implicated via orthology, IEA based on PLCB1 (Hsa)

Identifier: DOID:0080459
Synonyms: DEE12; early infantile epileptic encephalopathy 12; EIEE12; PLCB1-related disorder
Parent terms: is a early infantile epileptic encephalopathy; is a autosomal recessive disease; is a developmental and epileptic encephalopathy
